DNA conformation change
Sus scrofa, Gene Ontology annotations

A cellular process that results in a change in the spatial configuration of a DNA molecule. A conformation change can bend DNA, or alter the, twist, writhe, or linking number of a DNA molecule.

Identifier: GO:0071103
Synonyms: DNA conformation modification
Parent terms: is a chromosome organization
Child terms with annotated genes: DNA topological change (8); DNA geometric change (5)
Aspect: biological process
Evidence codes: IEA electronic annotation

Genes annotated directly (2):
- ABL1 (ABL proto-oncogene 1, non-receptor tyrosine kinase): involved in, IEA
- HHEX (hematopoietically expressed homeobox): involved in, IEA

Further genes annotated to more specific terms (12):
TOP3B, BLM, TOP1, WRN, A0A8W4F7R9, HMGB1, TOP3A, HMGB2, TOP2B, TOP1MT, MTERF1, TOP2A
